# L-isoleucine catabolic process

Organism: Sus scrofa
Source: Gene Ontology annotations
Aspect: biological process
Evidence codes: IBA biological aspect of ancestor; IEA electronic annotation

The chemical reactions and pathways resulting in the breakdown of L-isoleucine.

Genes annotated directly (2):
- BCAT1 (branched chain amino acid transaminase 1): involved in, IBA
- BCAT2 (branched chain amino acid transaminase 2): involved in, IBA

Genes annotated directly: involved in, IEA (4):
ACAT1, BCKDHB, DBT, HSD17B10

Identifier: GO:0006550
Synonyms: isoleucine breakdown; isoleucine catabolism; isoleucine degradation
Parent terms: is a branched-chain amino acid catabolic process; is a proteinogenic amino acid catabolic process
